Organism: Homo sapiens
Source: GenCC gene-disease validity submissions

Genes (1):
- TYR (tyrosinase): supportive (autosomal recessive, Orphanet) PMID:20301345

Disease: minimal pigment oculocutaneous albinism type 1
Identifier: MONDO:0018136
